regulation of mismatch repair
Rattus norvegicus, Gene Ontology annotations

Any process that modulates the frequency, rate or extent of mismatch repair.

Identifier: GO:0032423
Parent terms: is a regulation of DNA repair
Regulates: regulates mismatch repair
Child terms with annotated genes: positive regulation of mismatch repair (3)
Aspect: biological process
Evidence codes: IEA electronic annotation; ISO sequence orthology

Genes annotated directly (1):
- Axin2 (axin 2): involved in, IEA; ISO

Further genes annotated to more specific terms (3):
- Hdac10 (histone deacetylase 10)
- Prkcg (protein kinase C, gamma)
- Hmgb1 (high mobility group box 1)
